# IER5

Organism: Homo sapiens
Source: miEAA, miRTarBase mature

microRNAs (85):
hsa-miR-101-3p, hsa-miR-1249-5p, hsa-miR-1252-5p, hsa-miR-1305, hsa-miR-1321, hsa-miR-1343-5p, hsa-miR-143-3p, hsa-miR-147b-3p, hsa-miR-149-3p, hsa-miR-1827, hsa-miR-1910-3p, hsa-miR-2116-3p, hsa-miR-216b-5p, hsa-miR-24-3p, hsa-miR-2467-3p, hsa-miR-26b-5p, hsa-miR-30a-5p, hsa-miR-30b-5p, hsa-miR-30c-5p, hsa-miR-30d-5p, hsa-miR-30e-5p, hsa-miR-3126-5p, hsa-miR-3150a-3p, hsa-miR-3160-3p, hsa-miR-3162-5p,
hsa-miR-3175, hsa-miR-335-3p, hsa-miR-33a-5p, hsa-miR-340-3p, hsa-miR-34a-5p, hsa-miR-34c-5p, hsa-miR-3612, hsa-miR-3691-3p, hsa-miR-4257, hsa-miR-4275, hsa-miR-4284, hsa-miR-4487, hsa-miR-449a, hsa-miR-449b-5p, hsa-miR-4649-3p, hsa-miR-4659a-3p, hsa-miR-4659b-3p, hsa-miR-4684-5p, hsa-miR-4713-5p, hsa-miR-4728-5p, hsa-miR-4739, hsa-miR-4756-5p, hsa-miR-4770, hsa-miR-486-3p, hsa-miR-491-5p,
hsa-miR-511-5p, hsa-miR-520d-5p, hsa-miR-524-5p, hsa-miR-532-3p, hsa-miR-544b, hsa-miR-548ao-5p, hsa-miR-548ax, hsa-miR-548c-3p, hsa-miR-558, hsa-miR-5582-5p, hsa-miR-5585-5p, hsa-miR-5693, hsa-miR-582-5p, hsa-miR-6088, hsa-miR-650, hsa-miR-6511a-5p, hsa-miR-655-5p, hsa-miR-676-5p, hsa-miR-6760-5p, hsa-miR-6763-5p, hsa-miR-6771-3p, hsa-miR-6785-5p, hsa-miR-6797-5p, hsa-miR-6825-5p, hsa-miR-6827-3p,
hsa-miR-6830-3p, hsa-miR-6845-3p, hsa-miR-6875-3p, hsa-miR-6875-5p, hsa-miR-6883-5p, hsa-miR-744-5p, hsa-miR-7845-5p, hsa-miR-7977, hsa-miR-92a-2-5p, hsa-miR-939-5p
